HAAO (Homo sapiens): relations recorded in curated interaction databases

HAAO interacts with ARHGDIA (IntAct/BioGRID) [PMID 21900206]; BAG3 (BioGRID) [PMID 23824909]; DKC1 (BioGRID) [PMID 33961781]; GAD1 (IntAct/BioGRID/HPRD) [PMID 16189514, 25416956, 31515488, 32296183]; HNF4A (BIND) [PMID 14988562]; POT1 (IntAct/BioGRID) [PMID 21044950]; TERF2IP (IntAct/BioGRID) [PMID 21044950].